PCAF complex
Homo sapiens, Harmonizome dataset CORUM Protein Complexes

A large multiprotein complex that possesses histone acetyltransferase activity and is involved in regulation of transcription. The composition is similar to that of the SAGA complex, but includes fewer Spt and Ada proteins, and more TAFs. (Gene Ontology, GO_0000125)

Link: http://mips.helmholtz-muenchen.de/genre/proj/corum/complexdetails.html?id=471
Set type: protein complex
Association: protein-protein complex associations from curated complexes
Measurement: association by literature curation

Genes (10):
TADA3, TADA2A, KAT2B, SUPT3H, TAF12, TAF10, TAF9, TAF6L, TRRAP, TAF5L
